# TCF20 (transcription factor 20)

Organism: Homo sapiens
Source: ChEA3 tissue library, prostate
Content: genes co-expressed with the factor in samples of this tissue

Co-expressed genes (300):
PRR14L EP300 SCAF8 CDK12 KAT6A ZNF407 MGA DYRK1A NCOA6 SETX KMT2C RNF169 FAT1 PTPN3 NIPBL RALGAPB MED13L RBM33 CHD7 KIAA1671 TET3 CDK13 INVS SP1 ANKRD17
HIVEP1 NF1 NCOA3 HELZ ATXN7 HUWE1 ZNF609 ZNF462 MED13 RREB1 MDN1 ZNF507 SH3D19 ERC1 DOCK5 DIDO1 KMT2A SETD2 ZNF318 LATS1 TRIO BRAF CRYBG3 SIPA1L3 ARHGAP21
TNRC6B BRWD3 URB1 ATXN7L1 ALMS1 KDM3B TPM4 FAM120B ARHGAP35 ZNF460 ZNF236 RPS3P2 ERCC6L2 ESCO1 RNF213 MTRNR2L6 PHF3 CLASP1 KIAA0753 BIRC6 APC CNOT4 INO80D INO80 MTMR3
AHNAK LIG3 MAP3K4 FRYL BLTP1 PCM1 RP11-274B21.1 TLK2 ARHGEF34P HIPK2 EGFR UTY CHD6 MTRNR2L1 ZBED6 ASXL2 KANSL1 RALGAPA1 TSC1 SMG1 DDX17 SMCR8 DST LRRC4 CREB3L2
EXOC6B PTPN13 FLNB SAMD4B FNDC3B AGO2 AFG2A SETD5 USF3 MTRNR2L8 RESF1 AUTS2 COG5 TET2 BRWD1 ARID2 TSC22D2 CHD1 NFAT5 ATXN1L SON UBN2 WDFY3 OTULIN AFF1
ZNF451 SPDYE16 ZNF417 BPTF RAB11FIP1P1 IRGQ KDM4C ZZEF1 GAPVD1 USP34 TRIP12 ARFGEF2 SPTBN1 EHMT1 DOP1A TULP4 CTNND1 AFF4 WNK1 XRN1 SLMAP YLPM1 TP53BP1 ICE1 KDM7A
CREBBP VWA8 EGR1 DSP NR2C2 SMG1P1 MYO5C GOLGB1 RAPGEF6 NUP214 ZNF841 SYNJ2 HIVEP2 KIF13A RBM28 ANKLE2 LMTK2 ARHGEF5 MAML2 AFDN ALDH1A3 DIP2B EPG5 RBM26 SLK
DOCK9 DOCK1 MTUS1 DICER1 ZNF586 TRRAP RC3H1 LRRC37A4P ZNF587B SEC16A DMTF1 NSD3 ATXN2 USP31 RP11-188C12.2 MTAP ZNF160 BACH1 RP11-506H20.2 RAPGEF2 FHIP1A SPG11 ASH1L CEP350 CRYBG1
SYNE2 CEP192 SSH2 KLF3 SPIDR TAOK1 MTRNR2L12 SOS1 CHD2 PRDM10 ZHX2 ANKRD50 CHD9 TCP11L2 SMG1P3 FOXK1 SIK3 ARID1B HERC1 ARHGEF12 RICTOR ROBO1 SCAF4 PRDM15 TNRC6A
DTX2P1 CLMN MAST4 MORC3 OTUD4 WAPL KIAA1217 TCERG1 SENP5 EXPH5 MPDZ CPLANE1 WDR27 TRIP11 GCNT7 UBR2 ZNF808 AGKP1 FNIP1 IKZF2 ZNF324 SLC20A2 SH3BP4 NUTM2G USP53
HNRNPH1 SRRM2 VCPIP1 MYO9A BICRAL ZNF782 SPDYE2 N4BP1 BRD1 CYP2D6 CFLAR KMT2D USP9X RBM12B GARRE1 CLDN20 NRIP1 SMG1P4 RBFOX2 ZCCHC2 TRAPPC10 NAA25 MLLT10 ZSWIM6 SDR42E1
TMCC1 TANC2 KMT2E DENND11 NUFIP2 LARP4B SLF2 PCF11 RANBP2 SRCAP SPEN ANO6 DENND4C UTRN SETBP1 ATXN1 ZSWIM4 ZKSCAN8 GPATCH8 ZNF292 RLIM SMARCC1 PSD3 NT5DC3 TRAF1
